Organism: Homo sapiens
Source: Harmonizome dataset GeneRIF Biological Term Annotations
Set type: biological term
Association: gene-biological term associations from literature-supported statements describing functions of genes
Measurement: association by literature curation

Genes (222):
ACE ACP1 ADIPOQ ADIPOR1 ADIPOR2 ADM ADORA1 ADORA2A ADORA2B ADRB1 ADRB2 ADRB3 AGT AGTR1 AGTR2 AHSG AKR1B1 AKR1C2 AKR1C3 AKT1 AKT2 ALB ALDH1A1 ANGPT4 ANGPTL4
APLN APOA1 APOA5 APOE AQP10 ARSA ASIP AZGP1 BBS12 BRCA1 BSCL2 C1QTNF3 C5AR2 CASR CAV1 CAVIN1 CCAR2 CCDC80 CCL2 CCL20 CCL5 CCN2 CD34 CDKN1A CEBPA
CEBPB CEBPD CETP CGA CHRNA7 CIDEA CIDEC CLTCL1 CPPED1 CPT1A CRH CTF1 CX3CL1 CX3CR1 CXCL8 DDIT4 DDT DEFA1 DEFA3 DENND4C DKK1 DRD2 ENPP1 EPO ESR1
ESR2 FAAH FABP4 FGF21 FNDC5 FOSB FOSL2 FOXA2 FTO GDF15 GH1 GHRL GIP GIPR GLUL HDAC5 HELZ2 HIF1A HSD11B1 HSD17B1 HSD17B12 HSD17B2 HSD17B7 HSPA5 HSPD1
IFNG IGF1R IL11 IL12B IL17A IL1A IL1B IL1RN IL33 IL6 INHBB INS INSIG1 INSR IRS1 JAK3 KCTD13 KLF11 LCN2 LEP LIPE LMNA LPL LRP5 LRPAP1
LYRM1 MAPK1 MAPK14 MAPK3 MAPK9 MC1R MEDAG MGLL MIR132 MIR145 MIR196A1 MIR196A2 MIR221 MIR637 MMP1 MMP3 MT3 MTOR NAMPT NFATC3 NFKB1 NPPA NPR1 NR1H3 NR3C2
OSM P2RX7 PCK1 PDE5A PDK4 PFKFB3 PID1 PLIN1 PNPLA2 PNPLA3 PPARA PPARD PPARG PPARGC1A PRDM16 PRKAB1 PRKAR2B PRKCI PRKCZ PSMB1 PTGS2 PTH PTPRQ PTX3 RAB10
RALGAPA2 RB1 RBP4 RELA RETN RETSAT RHOA SAA1 SAA2 SCD SERPINE1 SFRP5 SIK2 SIK3 SIRT1 SLC16A1 SLC16A4 SLC16A7 SLC2A4 SOD3 SREBF1 STC1 STEAP4 STK11 TAC1
TCF7L2 TGFB1 THBS1 THRAP3 TIMP1 TLR1 TLR2 TLR4 TNF TNFRSF12A TNFSF11 TNFSF12 TNFSF13B TP53 TRPM8 TWIST1 UCN2 UCP1 VEGFA WRN ZFP36 ZNF395

Gene set: adipocytes
